# congenital myopathy with excess of thin filaments

Organism: Homo sapiens
Source: GenCC gene-disease validity submissions

Genes (1):
- ACTA1 (actin alpha 1, skeletal muscle): definitive (semidominant, Illumina) PMID:10508519 PMID:12138199

Identifier: MONDO:0020342
